# glycoprotein endo-alpha-1,2-mannosidase activity

Organism: Canis lupus familiaris
Source: Gene Ontology annotations
Aspect: molecular function
Evidence codes: IEA electronic annotation

Catalysis of the hydrolysis of the terminal alpha-glucosyl-(1,3)-mannosyl unit from Glc-Man(9)-(GlcNAc)(2) oligosaccharide component of the glycoprotein produced in the Golgi membrane.

Genes annotated directly (1):
- MANEA (mannosidase endo-alpha): enables, IEA

Identifier: GO:0004569
Parent terms: is a alpha-mannosidase activity
